microRNA set: C5orf42
Species: Homo sapiens
Database: miEAA, miRTarBase mature

microRNAs (4):
- hsa-miR-570-3p
- hsa-miR-1252-3p
- hsa-miR-92a-3p
- hsa-miR-3646
